Organism: Mus musculus
Source: Gene Ontology annotations
Aspect: molecular function
Evidence codes: IBA biological aspect of ancestor; IEA electronic annotation; ISO sequence orthology; ISS sequence or structural similarity

Genes annotated directly (1):
- Ippk: enables, IEA; ISS; IBA; ISO

GO term: inositol-1,3,4,5,6-pentakisphosphate 2-kinase activity
Catalysis of the reaction: 1D-myo-inositol 1,3,4,5,6-pentakisphosphate + ATP = 1D-myo-inositol hexakisphosphate + ADP + H+.
Identifier: GO:0035299
Synonyms: inositol pentakisphosphate 2-kinase activity
Parent terms: is a inositol pentakisphosphate kinase activity
